Synthesis of bile acids and bile salts via 7alpha-hydroxycholesterol
Homo sapiens, Harmonizome dataset Reactome Pathways

Link: http://www.reactome.org/PathwayBrowser/#/R-HSA-193368
Set type: pathway
Association: protein-pathway associations from curated pathways
Measurement: association by literature curation

Genes (24):
AKR1D1, ABCB11, NR1H4, BAAT, AKR1C2, HSD3B7, HSD17B4, CYP7A1, CYP27A1, NCOA2, AKR1C3, CYP7B1, ACOX2, AKR1C1, SLC27A5, NCOA1, SLC27A2, ACOT8, AKR1C4, SCP2, RXRA, CYP8B1, PTGIS, AMACR
